Steroid Biosynthesis
Rattus norvegicus, PathWhiz, Enrichment Map gene sets

Identifier: PW000050
Note: members projected from human orthologs

Genes (19):
- Acat2 (acetyl-CoA acetyltransferase 2)
- Cyp51 (cytochrome P450, family 51)
- Dhcr24 (24-dehydrocholesterol reductase)
- Ebp (EBP, cholestenol delta-isomerase)
- Fdft1 (farnesyl diphosphate farnesyl transferase 1)
- Fdps (farnesyl diphosphate synthase)
- Ggps1 (geranylgeranyl diphosphate synthase 1)
- Hmgcr (3-hydroxy-3-methylglutaryl-CoA reductase)
- Hsd17b7 (hydroxysteroid (17-beta) dehydrogenase 7)
- Idi1 (isopentenyl-diphosphate delta isomerase 1)
- Lipa (lipase A, lysosomal acid type)
- Lss (lanosterol synthase)
- Msmo1 (methylsterol monooxygenase 1)
- Mvd (mevalonate diphosphate decarboxylase)
- Pmvk (phosphomevalonate kinase)
- Sc5d (sterol-C5-desaturase)
- Soat1 (sterol O-acyltransferase 1)
- Sqle (squalene epoxidase)
- Tm7sf2 (transmembrane 7 superfamily member 2)
